GO term: protoporphyrin ferrochelatase activity
Species: Pseudomonas aeruginosa PAO1
Database: Gene Ontology annotations
Description: Catalysis of the reaction: heme B (protoheme) + H+ = Fe(2+) + protoporphyrin IX.
Identifier: GO:0004325
Synonyms: ferro-protoporphyrin chelatase activity; protoheme ferro-lyase (protoporphyrin-forming); protoheme ferro-lyase activity; protoheme ferrolyase activity
Parent terms: is a lyase activity
Aspect: molecular function
Evidence codes: IBA biological aspect of ancestor; IEA electronic annotation

Genes annotated directly (2):
- cysG (siroheme synthase): enables, IEA
- hemH (ferrochelatase): enables, IEA; IBA
